Organism: Homo sapiens
Source: miEAA, NPInter mature

microRNAs (5):
- hsa-miR-141-3p
- hsa-miR-193b-3p
- hsa-miR-19b-1-5p
- hsa-miR-200a-5p
- hsa-miR-200c-3p

microRNA set: NONHSAG004986
